FOXN2 (forkhead box N2)
Homo sapiens, ChEA3 tissue library, heart

Content: genes co-expressed with the factor in samples of this tissue

Co-expressed genes (300):
PIK3CA VCPIP1 ARHGAP12 STYX STAM2 SLC35F5 FNIP1 SNX13 ZBTB41 LIN7C MAP3K2 ZBTB6 MKLN1 TBC1D12 ZC3H12C SWT1 SEPSECS FCHO2 EXOC8 WDR36 FBXL3 PEX13 SPRED1 TMEM106B SMAD5
NBN ATP11B ZNF518B TRAPPC8 EXOC5 GPD2 IFIT5 ZNF654 NUFIP2 IBTK MANEA RAB33B LTN1 APPL1 ZCCHC4 MTMR9 CNOT6L HECTD1 ARFGEF1 HCFC2 SETX MLH3 FPGT CCDC50 MORC3
PIGN TASOR ZHX1 ITCH UBR1 ZDHHC17 YOD1 ZMYM1 STAG1 TBL1XR1 AKAP11 FAM135A ARHGAP5 PTAR1 STXBP3 PDE10A SRBD1 FBXO28 XIAP MICU3 APC RASA2 GCFC2 LRRC40 AASDH
AEBP2 ZMYM5 WASHC4 LMBRD2 ZNF501 DPY19L1 RBM27 PIK3R4 LNPEP EFCAB7 ARL5A ZNF451 DENND4C INTS2 OXR1 PDZD8 VPS54 MAN1A2 LYSMD3 CDKAL1 BLTP3B GDAP2 ZFYVE16 TRPM7 COG3
PLEKHF2 TMED7 ZNF772 DNAJC3 ATF2 IKZF2 SOCS4 KITLG GNPDA2 OSBPL8 ZFX USP45 RBMS3 TMEM170B KLF12 CCDC7 ZNF12 AHNAK PDIK1L ZBTB44 LIN7A NBAS SECISBP2L CCDC126 RNF19A
TMEM33 THUMPD1 AHCTF1 CEP350 SPAG9 SLK NAPG SCAF11 LPP ZNF644 ZNF619 ZYG11B ZNF615 SLC25A46 SP4 TENT2 RANBP2 BDP1 FAABTP NAA30 BLZF1 STK3 ARFGEF2 SAMD8 NUP58
SKIC3 RSBN1 PIBF1 KIAA0825 RNF180 POLK MAP4K3 PAN3 NR3C1 KRIT1 ATE1 PJA2 RAP2A BTBD8 ZNF17 DENND1B SLC30A6 CDK17 EPC2 TMTC3 SOCS5 HOOK3 LRRC58 ANGEL2 FGD4
RNASEL AGFG1 CAMSAP2 TMOD2 SRFBP1 CEPT1 ZNF510 DDX59 ARMC8 PRELID3B EEIG2 ATM UBA6 RBAK GK5 FEM1B PDS5B FHIP2A KBTBD2 SPG11 KATNAL1 DDX60 CHIC1 RUFY3 SNTB2
SYCP2 ERGIC2 C9orf72 MTMR6 EDEM3 TCF4 ZNF680 GPSM2 LNPK POLR2M SEPTIN14 DYRK1A TPP2 VMA21 PRMT3 BMPR2 RICTOR TRNT1 NPHP3 IFT88 NFIB OTULIN MED23 KIF5B CEP85L
NEK1 KLHDC10 CAPN7 BBS10 DPP8 UBE4A RUFY2 YIPF6 MRPS30 IPMK MINDY3 SEC22A ZNF507 CEP192 SETDB2 EEA1 ARL6 TMED8 WDR5B CRYBG3 ZNF585B FASTKD2 AGTPBP1 BAG5 TBCCD1
EXOC1 PSD3 RAPGEF6 GPR180 PDE12 OPA1 AFG1L PGBD2 DNAJC13 HECW2 CNEP1R1 KIF16B CGGBP1 VPS50 FBXO34 GPATCH11 RAB30 LATS1 USP38 RASSF8 CPNE3 CMTR2 ZBTB10 KIAA1586 JMY
SLC33A1 RORA TBK1 UFL1 N4BP2L2 ARMC1 AP5M1 CARNMT1 PHC3 RNGTT MYO9A EIF2A TBC1D32 TAF9B ERCC6L2 SNRNP48 PAG1 PURA ZFP28 TNPO1 LIN54 TOPORS ZNF542P MSANTD4 PALS1
